# negative regulation of mesodermal cell fate specification

Organism: Macaca mulatta
Source: Gene Ontology annotations
Aspect: biological process
Evidence codes: IEA electronic annotation

Any process that stops, prevents, or reduces the frequency, rate or extent of mesoderm cell fate specification.

Genes annotated directly (2):
- MESP1 (mesoderm posterior bHLH transcription factor 1): involved in, IEA
- DKK1 (dickkopf WNT signaling pathway inhibitor 1): involved in, IEA

Identifier: GO:0042662
Synonyms: down regulation of mesodermal cell fate specification; down-regulation of mesodermal cell fate specification; downregulation of mesodermal cell fate specification; suppression of mesodermal cell fate
Parent terms: is a negative regulation of cell fate specification; is a regulation of mesodermal cell fate specification; is a negative regulation of mesodermal cell differentiation
Regulates: negatively regulates mesodermal cell fate specification
